# ICAM4

Organism: Homo sapiens
Source: Harmonizome dataset Pathway Commons Protein-Protein Interactions
Set type: interacting protein
Association: protein-protein associations from low-throughput or high-throughput protein-protein interaction data
Measurement: association by data aggregation

intercellular adhesion molecule 4 (Landsteiner-Wiener blood group). This gene encodes the Landsteiner-Wiener (LW) blood group antigen(s) that belongs to the immunoglobulin (Ig) superfamily, and that shares similarity with the intercellular adhesion molecule (ICAM) protein family. This ICAM protein contains 2 Ig-like C2-type domains and binds to the leukocyte adhesion LFA-1 protein. The molecular basis of the LW(A)/LW(B) blood group antigens is a single aa variation at position 100; Gln-100=LW(A) and Arg-100=LW(B). Alternative splicing results in multiple transcript variants encoding distinct isoforms. [provided by RefSeq, Jul 2008] (NCBI Entrez Gene Database, 3386)

Genes (57):
- SLC48A1 (solute carrier family 48 member 1)
- FN1 (fibronectin 1)
- OR8D2 (olfactory receptor family 8 subfamily D member 2)
- ITGAV (integrin subunit alpha V)
- ITGB1 (integrin subunit beta 1)
- IGLC1 (immunoglobulin lambda constant 1)
- IGHG1 (immunoglobulin heavy constant gamma 1 (G1m marker))
- KRT16 (keratin 16)
- RHAG (Rh associated glycoprotein)
- KRT10 (keratin 10)
- PNMA2 (PNMA family member 2)
- KRT9 (keratin 9)
- FGA (fibrinogen alpha chain)
- KRT5 (keratin 5)
- SETDB2 (SET domain bifurcated histone lysine methyltransferase 2)
- SCAF1 (SR-related CTD associated factor 1)
- PAPPA (pappalysin 1)
- TNS3 (tensin 3)
- ADRA1B (adrenoceptor alpha 1B)
- ITGB2 (integrin subunit beta 2)
- CP (ceruloplasmin)
- CTR9 (CTR9 component of Paf1/RNA polymerase II complex)
- SAA4 (serum amyloid A4, constitutive)
- PDPK1 (3-phosphoinositide dependent protein kinase 1)
- IGKC (immunoglobulin kappa constant)
- QTRT2 (queuine tRNA-ribosyltransferase accessory subunit 2)
- ELN (elastin)
- ALB (albumin)
- SERPIND1 (serpin family D member 1)
- IGLL1 (immunoglobulin lambda like polypeptide 1)
- ARMC2 (armadillo repeat containing 2)
- KRT14 (keratin 14)
- APOC1 (apolipoprotein C1)
- CREB3 (cAMP responsive element binding protein 3)
- KRT7 (keratin 7)
- ITGA4 (integrin subunit alpha 4)
- CDH12 (cadherin 12)
- KRT1 (keratin 1)
- FASN (fatty acid synthase)
- TGM4 (transglutaminase 4)
- APOA1 (apolipoprotein A1)
- AOAH (acyloxyacyl hydrolase)
- TTR (transthyretin)
- CLU (clusterin)
- LTBP4 (latent transforming growth factor beta binding protein 4)
- SLC6A9 (solute carrier family 6 member 9)
- TTN (titin)
- KRT6A (keratin 6A)
- RFX7 (regulatory factor X7)
- ITGB5 (integrin subunit beta 5)
- ITGAM (integrin subunit alpha M)
- KLK3 (kallikrein related peptidase 3)
- FBXO6 (F-box protein 6)
- FGFR1 (fibroblast growth factor receptor 1)
- HBA2 (hemoglobin subunit alpha 2)
- RTKN2 (rhotekin 2)
- NUP214 (nucleoporin 214)

Link: http://www.ncbi.nlm.nih.gov/gene/3386
